# Prolactinoma ORPHA:2965

Organism: Homo sapiens
Source: Enrichr library Orphanet Augmented 2021
Set type: genes associated with a disease
Resource: http://www.orphadata.org/

Genes (103):
- ACD (ACD shelterin complex subunit and telomerase recruitment factor)
- AIP (AHR interacting HSP90 co-chaperone)
- ARHGEF1 (Rho guanine nucleotide exchange factor 1)
- ATP13A1 (ATPase 13A1)
- B3GAT3 (beta-1,3-glucuronyltransferase 3)
- BRAT1 (BRCA1 associated ATM activator 1)
- CCDC22 (CCC complex scaffolding subunit CCDC22)
- CCDC61 (coiled-coil domain containing 61)
- CDH23 (cadherin related 23)
- CDK2AP2 (cyclin dependent kinase 2 associated protein 2)
- CLASRP (CLK4 associating serine/arginine rich protein)
- CNPY3 (canopy FGF signaling regulator 3)
- COPE (coat protein complex I subunit epsilon)
- CORO7 (coronin 7)
- CRTC2 (CREB regulated transcription coactivator 2)
- CSK (C-terminal Src kinase)
- CSNK1G2 (casein kinase 1 gamma 2)
- CXXC1 (CXXC finger protein 1)
- DCAF15 (DDB1 and CUL4 associated factor 15)
- DENND4B (DENN domain containing 4B)
- DGKZ (diacylglycerol kinase zeta)
- DNAJC4 (DnaJ heat shock protein family (Hsp40) member C4)
- DUS3L (dihydrouridine synthase 3 like)
- E4F1 (E4F transcription factor 1)
- EEFSEC (eukaryotic elongation factor, selenocysteine-tRNA specific)
- EML3 (EMAP like 3)
- FAAP100 (FA core complex associated protein 100)
- FKBP8 (FKBP prolyl isomerase 8)
- FLOT2 (flotillin 2)
- GLI4 (GLI family zinc finger 4)
- GNB2 (G protein subunit beta 2)
- GRK2 (G protein-coupled receptor kinase 2)
- GRK6 (G protein-coupled receptor kinase 6)
- HDAC10 (histone deacetylase 10)
- HEXD (hexosaminidase D)
- INTS15 (integrator complex subunit 15)
- LIME1 (Lck interacting transmembrane adaptor 1)
- LMF2 (lipase maturation factor 2)
- LRCH4 (leucine rich repeats and calponin homology domain containing 4)
- MED16 (mediator complex subunit 16)
- MEN1 (menin 1)
- MIIP (migration and invasion inhibitory protein)
- MPND (MPN domain containing)
- MUS81 (MUS81 structure-specific endonuclease subunit)
- NDOR1 (NADPH dependent diflavin oxidoreductase 1)
- NOC4L (nucleolar complex associated 4 homolog)
- NOP53 (NOP53 ribosome biogenesis factor)
- OGFR (opioid growth factor receptor)
- PAXX (PAXX non-homologous end joining factor)
- PCED1A (PC-esterase domain containing 1A)
- PCIF1 (phosphorylated CTD interacting factor 1)
- PEX16 (peroxisomal biogenesis factor 16)
- PGLS (6-phosphogluconolactonase)
- PKN1 (protein kinase N1)
- POLRMT (RNA polymerase mitochondrial)
- PPP6R1 (protein phosphatase 6 regulatory subunit 1)
- PRR14 (proline rich 14)
- REXO1 (RNA exonuclease 1 homolog)
- RGS14 (regulator of G protein signaling 14)
- RHOT2 (ras homolog family member T2)
- RNF126 (ring finger protein 126)
- RNF166 (ring finger protein 166)
- RNF31 (ring finger protein 31)
- SAP25 (Sin3A associated protein 25)
- SART1 (spliceosome associated factor 1, recruiter of U4/U6.U5 tri-snRNP)
- SELENOO (selenoprotein O)
- SF3A2 (splicing factor 3a subunit 2)
- SGF29 (SAGA complex associated factor 29)
- SHARPIN (SHANK associated RH domain interactor)
- SHKBP1 (SH3KBP1 binding protein 1)
- SIPA1 (signal-induced proliferation-associated 1)
- SIRT6 (sirtuin 6)
- SPSB3 (splA/ryanodine receptor domain and SOCS box containing 3)
- SSBP4 (single stranded DNA binding protein 4)
- STARD3 (StAR related lipid transfer domain containing 3)
- STK11IP (serine/threonine kinase 11 interacting protein)
- STX10 (syntaxin 10)
- TAFAZZIN (tafazzin, phospholipid-lysophospholipid transacylase)
- TELO2 (telomere maintenance 2)
- TEPSIN (TEPSIN adaptor related protein complex 4 accessory protein)
- TMEM259 (transmembrane protein 259)
- TMEM86B (transmembrane protein 86B)
- TMUB1 (transmembrane and ubiquitin like domain containing 1)
- TOR2A (torsin family 2 member A)
- TP53I13 (tumor protein p53 inducible protein 13)
- TRABD (TraB domain containing)
- TRAPPC14 (trafficking protein particle complex subunit 14)
- TRMT2A (tRNA methyltransferase 2A)
- TSC22D4 (TSC22 domain family member 4)
- TYK2 (tyrosine kinase 2)
- USF2 (upstream transcription factor 2, c-fos interacting)
- USP20 (ubiquitin specific peptidase 20)
- VPS16 (VPS16 core subunit of CORVET and HOPS complexes)
- VPS51 (VPS51 subunit of GARP complex)
- WDR24 (WD repeat domain 24)
- XAB2 (XPA binding protein 2)
- YJU2 (YJU2 splicing factor homolog)
- YJU2B (YJU2 splicing factor homolog B)
- ZBTB17 (zinc finger and BTB domain containing 17)
- ZBTB48 (zinc finger and BTB domain containing 48)
- ZC3H3 (zinc finger CCCH-type containing 3)
- ZGPAT (zinc finger CCCH-type and G-patch domain containing)
- ZNF775 (zinc finger protein 775)
